Organism: Mus musculus
Source: UniBind robust binding sites (part 4 of 5)
Method: ChIP-seq peaks with a well-placed motif match, within 1000 bases of a transcription start site; from most of the collection's experiments

Genes with a site, most supported first, continued:
Manea, Map3k7, Casp8ap2, Mdn1, Ankrd6, Ube2j1, 4933421O10Rik, Pm20d2, Srsf12, Pnrc1, Rngtt, Gm11934, Cnr1, Akirin2, Slc35a1, Zfp292, Gm12364, C9orf72, ENSMUSG00000084828, Aco1, Ndufb6, Dnaja1, Mir207, Smu1, B4galt1,
Spink4, Bag1, Chmp5, Nfx1, Aqp7, Gm25637, Nol6, Ube2r2, Dcaf12, Ubap1, Myorg, Spmip6, Fam219aos, ENSMUSG00000087623, Gm12406, Enho, Cntfr, Rpp25l, Arid3c, Sigmar1, Galt, Il11ra1, Ccl27a, Phf24, Dnajb5,
Vcp, Fancg, Stoml2, Atosb, ENSMUSG00000096974, Rusc2, Cimip2b, Tesk1, Cd72, Sit1, Ccdc107, Rmrp, Arhgef39, Ca9, ENSMUSG00000087142, Tpm2, Tln1, Creb3, Gba2, Rgp1, Msmp, Npr2, ENSMUSG00000092675, Hint2, Fam221b,
Tmem8b, Spaar, Reck, Glipr2, Clta, Rnf38, ENSMUSG00000086211, Zcchc7, Gm12678, Grhpr, Zbtb5, 1700055D18Rik, Fbxo10, Tomm5, Frmpd1, Exosc3, Dcaf10, ENSMUSG00000088892, Shb, Gm12408, ENSMUSG00000085876, Ccdc180, Tmod1, Ncbp1, Tstd2,
Trmo, Hemgn, ENSMUSG00000082242, Anp32b, Trim14, Gm16731, Coro2a, Gm12425, Tgfbr1, Alg2, Sec61b, ENSMUSG00000098518, Stx17, Erp44, Invs, Tex10, Msantd3, Gm12436, Zfp189, Mrpl50, Pgap4, Smc2, Smc2os, Abca1, Lexis1,
Slc44a1, Fsd1l, Tmem38b, ENSMUSG00000083985, ENSMUSG00000087077, Zfp462, Rad23b, Klf4, Elp1, Abitram, Ctnnal1, Mir32, Tmem245, Ptpn3, 1700042G15Rik, Gm12538, ENSMUSG00000089286, Pakap, Txn1, Svep1, Ecpas, Ugcg, Ptbp3, ENSMUSG00000046145, E130308A19Rik,
Inip, Snx30, ENSMUSG00000081755, Zfp37, Slc31a1, Fkbp15, Prpf4, Cdc26, Wdr31, Bspry, Hdhd3, Alad, Pole3, 4933430I17Rik, Rgs3, Gm11209, Orm2, Akna, Tmem268, ENSMUSG00000065913, ENSMUSG00000083943, Gm24234, Trim32, Tlr4, Megf9,
Tle1, C630043F03Rik, Kdm4c, ENSMUSG00000085482, Dmac1, Nfib, Gm11266, Ttc39b, Snapc3, Psip1, Plin2, Dennd4c, Rps6, Slc24a2, Gm12600, Mllt3, Gm12631, Focad, Hacd4, Mtap, Cdkn2a, Elavl2, Tusc1, Tek, Mysm1,
ENSMUSG00000086251, Jun, Junos, Fggy, Hook1, 9530080O11Rik, Cyp2j9, Tm2d1, ENSMUSG00000088548, Patj, I0C0044D17Rik, Usp1, Atg4c, Alg6, Pgm1, Jak1, E130102H24Rik, Ak4, Pde4b, Sgip1, Mier1, Dnai4, Slc35d1, Oma1, Usp24,
Bsnd, Dhcr24, Cimap2, Fam151a, Acot11, Gm12746, Ssbp3, Cdcp2, Tmem59, Tceanc2, Lrrc42, Ift25, Yipf1, Ndc1, Dmrtb1, 4933424M12Rik, Lrp8, Lrp8os3, ENSMUSG00000028612, Czib, Cpt2, Scp2, Echdc2, Zyg11b, Tut4,
Orc1, Prpf38a, Gm20731, Zfyve9, Txndc12, Nrdc, Ttc39a, Ttc39aos1, Rnf11, 9630013D21Rik, Cdkn2c, Dmrta2, ENSMUSG00000085256, Elavl4, Bend5, Spata6, Gm12829, Foxd2, Foxd2os, Stil, Tal1, Pdzk1ip1, Efcab14, Tex38, Atpaf1,
Mob3c, Mknk1, Tmem275, Nsun4, Lrrc41, Uqcrh, Rad54l, ENSMUSG00000028700, Lurap1, ENSMUSG00000028698, Ccdc17, C530005A16Rik, Nasp, Akr1a1, Tesk2, Mutyh, Toe1, Hpdl, ENSMUSG00000082063, Zswim5, Urod, Gm12997, Ptch2, Btbd19, Plk3,
1700012C08Rik, Tmem53, Armh1, Eri3, ENSMUSG00000087807, Slc6a9, Gm17114, Ccdc24, B4galt2, Gm12841, Atp6v0b, Ipo13, Artn, St3gal3, Kdm4a, Mir7226, Ptprf, Hyi, Med8, Szt2, Elovl1, Mpl, Tmem125, Or13p5, Slc2a1,
Zfp691, Svbp, Cldn19, Ybx1, Gm37817, Ppih, Ppcs, Zmynd12, Rimkla, Foxj3, Frg2f1, Guca2a, Hivep3, Edn2, Foxo6os, Ctps1, Gm8439, Kcnq4, Rims3, Exo5, Smap2, Col9a2, Zmpste24, Rlf, Mycl,
Trit1, Hpcal4, Nt5c1a, Heyl, Pabpc4, Macf1, ENSMUSG00000087307, Akirin1, Rhbdl2, Mycbp, Rragc, Gm12905, 1700021L23Rik, ENSMUSG00000084757, Utp11, Fhl3, Sf3a3, Inpp5b, Mtf1, Yrdc, 1110065P20Rik, Maneal, 1700125G02Rik, Dnali1, Snip1,
Zc3h12a, 2610028E06Rik, Csf3r, Mrps15, Oscp1, Lsm10, Stk40, Gm12946, Eva1b, Mnmip1, Thrap3, Map7d1, Trappc3, Col8a2, Adprs, Tekt2, Ago3, Ago1, Ago4, Clspn, 5730409E04Rik, Psmb2, AU040320, Ncdn, Zmym4,
Zmym1, Dlgap3, Smim12, Gja4, Gjb3, Gjb4, Zscan20, Phc2, A3galt2, Zfp362, Trim62, Azin2, Ak2, Rnf19b, Tmem54, Hpca, Gm15906, Fndc5, Nhsl3, ENSMUSG00000087575, Sync, Rbbp4, Zbtb8os, Zbtb8a, Bsdc1,
Tssk3, Fam229a, Gm12979, Marcksl1, Hdac1, Tmem234, Eif3i, Iqcc, Ccdc28b, Txlna, Kpna6, Tmem39b, Khdrbs1, Ptp4a2, Spocd1, 1700003M07Rik, Adgrb2, Col16a1, ENSMUSG00000085517, Hcrtr1, Tinagl1, Ldc1, Serinc2, Fabp3, ENSMUSG00000073752,
Zcchc17, Snrnp40, Nkain1, Pum1, ENSMUSG00000086548, Sdc3, Gm26716, Gm22660, Laptm5, Matn1, LOC108168713, A930031H19Rik, ENSMUSG00000078531, Gm42321, Ptpru, Srsf4, Tmem200b, Gm12992, Gm50475, Epb41, ENSMUSG00000084869, ENSMUSG00000070717, ENSMUSG00000083368, Ythdf2, ENSMUSG00000084105,
Gmeb1, Snora16a, Snhg12, ENSMUSG00000105911, Trnau1ap, Rcc1, Phactr4, Med18, Atp5if1, Gm12999, Dnajc8, Ptafr, Smpdl3b, ENSMUSG00000081647, Ppp1r8, Stx12, Gm13033, Fam76a, Fgr, Ahdc1, Gpr3, Map3k6, Sytl1, Tmem222, ENSMUSG00000083241,
Wdtc1, Tent5b, ENSMUSG00000086850, Trnp1, Kdf1, Nr0b2, Gpatch3, Gpn2, Zdhhc18, Arid1a, Rps6ka1, ENSMUSG00000085009, Hmgn2, Lin28a, Gm13061, ENSMUSG00000049410, Crybg2, Sh3bgrl3, Cep85, Cnksr1, Zfp593os, Zfp593, Gm30191, Fam110d, Pdik1l,
Trim63, Slc30a2, Pafah2, 1700021N21Rik, Stmn1, ENSMUSG00000092812, Paqr7, Aunip, Mtfr1l, Man1c1, Ldlrap1, Maco1, Rhd, Rsrp1, Runx3, ENSMUSG00000086884, Clic4, ENSMUSG00000085002, Srrm1, Ncmap, Rcan3, Nipal3, ENSMUSG00000080474, Grhl3, Il22ra1,
Myom3, Srsf10, Pnrc2, Hmgcl, Gale, Pithd1, Eloa, ENSMUSG00000059291, E2f2, Asap3, Tcea3, Zfp46, Hnrnpr, Htr1d, ENSMUSG00000066178, Luzp1, ENSMUSG00000082711, Kdm1a, Tex46, Gm12986, Gm22180, Lactbl1, C1qb, C1qc, Gm23834,
1700037C06Rik, Gm13001, ENSMUSG00000092848, ENSMUSG00000093294, Gm13002, Cdc42, ENSMUSG00000101493, Cela3b, Gm13010, 1700013G24Rik, Hspg2, Ldlrad2, Rap1gap, Alpl, Ece1, Eif4g3, Sh2d5, Ddost, Pink1, Mir7019, ENSMUSG00000098364, Cda, AB041806, Mul1, Camk2n1,
Pla2g2c, Ubxn10, Pla2g5, Pla2g2e, Otud3, Rnf186, Tmco4, Htr6, ENSMUSG00000110296, Akr7a5, Slc66a1, Mrto4, Emc1, Gm21969, Aldh4a1, Mir7020, Tas1r2, Pax7, 4933427I22Rik, Klhdc7a, Mir2139, Gm13027, Gm13029, Gm9867, ENSMUSG00000086960,
Gm13026, Arhgef10l, Rcc2, Padi4, Padi3, Gm13032, Padi1, 4930515B02Rik, Padi2, Gm13031, Sdhb, Atp13a2, Mfap2, Crocc, Necap2, Szrd1, Fbxo42, ENSMUSG00000103366, Arhgef19, ENSMUSG00000085395, Gm13074, Clcnka, ENSMUSG00000086061, Clcnkb, Hspb7,
Spen, ENSMUSG00000048406, Fblim1, AI507597, Tmem82, Slc25a34, Plekhm2, Agmat, Dnajc16, Ctrcos, ENSMUSG00000085922, Fhad1, 4930455G09Rik, Gm13053, Gm13062, Prdm2, Lrrc38, Gm13045, Oog4, ENSMUSG00000083930, Vps13d, ENSMUSG00000082779, ENSMUSG00000082248, ENSMUSG00000093975, Zfp984,
Gm20707, Miip, Fv1, Mfn2, Plod1, 2510039O18Rik, Nppa, Mthfr, Clcn6, Agtrap, Mad2l2, Draxin, Mir7022, Fbxo6, Fbxo44, Fbxo2, Disp3, Gm13206, Gm13200, Ubiad1, Gm23303, Angptl7, Exosc10, Srm, Tardbp,
Gm13203, Gm15969, ENSMUSG00000086606, ENSMUSG00000086740, ENSMUSG00000081086, Pex14, Dffa, Cenps, Pgd, Kif1b, Ube4b, Rbp7, Lzic, Nmnat1, Ctnnbip1, Gm24381, Mir5616, ENSMUSG00000086949, Clstn1, Mir7023, Pik3cd, Tmem201, Slc25a33, ENSMUSG00000084807, Gm13065,
ENSMUSG00000064798, ENSMUSG00000106221, Spsb1, H6pd, Gm13067, Mir34a, Gm37795, Gm53001, Slc2a7, Eno1, Rere, Errfi1, 1700045H11Rik, Park7, Tnfrsf9, Per3, Vamp3, Camta1, Dnajc11, Thap3, Phf13, Zbtb48, Nol9, Tas1r1, Plekhg5,
Tnfrsf25, Espn, Hes2, Acot7, ENSMUSG00000098385, Gpr153, Hes3, Rnf207, Chd5, Kcnab2, Nphp4, A430005L14Rik, Dffb, Cep104, Lrrc47, Smim1, Trp73os, Trp73, Wrap73, Tprg1l, Megf6, ENSMUSG00000097871, ENSMUSG00000086810, Actrt2, Ttc34,
Mmel1, ENSMUSG00000087437, Tnfrsf14, Hes5, Gm20421, Pank4, Plch2, Gm10564, Pex10, Rer1, Morn1, Ski, Faap20, Gm27200, Prkcz, Cfap74, 5830444B04Rik, Tmem52, Gm55744, Gnb1, Nadk, Slc35e2, Mmp23, Mib2, Fndc10,
Ssu72, Tmem240, 1500002C15Rik, Atad3a, Atad3aos, Vwa1, ENSMUSG00000098638, Ankrd65, Mrpl20, Ccnl2, Mxra8, Mxra8os, Dvl1, Acap3, Pusl1, Ube2j2, C1qtnf12, Tnfrsf18, Gm16008, Ttll10, Mir200a, Mir200b, Gm13648, 9430015G10Rik, Agrn,
Plekhn1, Mir7658, Noc2l, Samd11, ENSMUSG00000111895, Fam133b, Gm43017, Gatad1, Krit1, Ankib1, Akap9, Cyp51, Cldn12, Steap1, Adam22, Dbf4, Slc25a40, Rundc3b, Abcb1b, Gm5106, Abcb4, Crot, ENSMUSG00000099209, Gm37153, Dmtf1,
Elapor2, Gm15734, 4930519H02Rik, Gm29254, Phtf2, Tmem60, Rsbn1l, Gsap, Fgl2, Fam185a, Ccdc146, Pmpcb, Psmc2, Dnajc2, Gm25459, Lhfpl3, Gm43722, Gm43566, ENSMUSG00000105987, Pus7, Rint1, ENSMUSG00000118576, Hycc1, Klhl7, Nup42,
Gm55902, Gm43827, Kcnh2, ENSMUSG00000086729, Nos3, ENSMUSG00000086769, Atg9b, Abcb8, Asic3, Cdk5, Fastk, Tmub1, ENSMUSG00000105858, Agap3, ENSMUSG00000104190, Asb10, Abcf2, Chpf2, Mir671, Smarcd3, 1700022A21Rik, Nub1, Crygn, Rheb, Prkag2,
2900005J15Rik, Galntl5, 1700096K18Rik, Gm43141, Actr3b, Dpp6, Paxip1, Rbm33, Rnf32, Nom1, ENSMUSG00000093875, Ube3c, Garem2, 3110082J24Rik, Adgrf3, Gm43755, Otof, Gm9899, Kcnk3, Slc35f6, Mir5625, Cenpa, Dpysl5, Mapre3, ENSMUSG00000106229,
Tmem214, Agbl5, Ost4, Emilin1, Khk, Cgref1, Abhd1, Tcf23, Gm9924, Trim54, ENSMUSG00000101678, Gtf3c2, Zfp513, Ppm1g, Nrbp1, Gm9970, Krtcap3, Fndc4, Gckr, Slc4a1ap, Supt7l, AI839979, Gm43809, Rbks, Babam2,
Fosl2, ENSMUSG00000107220, Ppp1cb, Gm43312, Yes1, ENSMUSG00000107277, Pisd, Prr14l, Ywhah, Slc5a1, Spon2, Ctbp1, Maea, Uvssa, Fam53a, ENSMUSG00000097271, Slbp, ENSMUSG00000106834, Tacc3, Tmem129, Nsd2, Nelfa, ENSMUSG00000106868, Poln, Haus3,
Mxd4, Gm43458, Rnf4, Fam193a, Gm26931, Gm43457, Tnip2, Sh3bp2, Gm22847, Add1, Mir7036b, Slc75a1, Nop14, Grk4, Htt, Msantd1, Rgs12, Mir3097, Gm43791, Hgfac, Dok7, Lrpap1, 4930478P22Rik, Gm43377, Cpz,
Htra3, Gm15650, Sh3tc1, Ablim2, Afap1, Psapl1, Sorcs2, Tada2b, Cfap184, Tbc1d14, D5Ertd579e, Bloc1s4, Gm43701, Mrfap1, Man2b2, Ppp2r2c, Ppp2r2cos, Wfs1, Jakmip1, Crmp1, ENSMUSG00000107307, Evc2, Stk32b, Gm20052, Stx18,
Gm42858, Zbtb49, Lyar, Tmem128, Otop1, Slc2a9, Wdr1, Gm43806, Rab28, Bod1l, Gm43020, Cc2d2a, Fbxl5, Gm43182, Gm43184, Gm43183, Fgfbp1, Lap3, Med28, Ncapg, 1600023N17Rik, Lcorl, ENSMUSG00000105459, Slit2, Dhx15,
9230114K14Rik, Lgi2, 8030423F21Rik, Sepsecs, Zcchc4, ENSMUSG00000077316, Sel1l3, Smim20, Rbpj, Stim2, Gm3283, Rell1, Tbc1d1, ENSMUSG00000083100, Gm3716, ENSMUSG00000093029, Klf3, ENSMUSG00000097640, ENSMUSG00000106205, Fam114a1, Mir574, Wdr19, Rfc1, Ugdh, Ube2k,
Pds5a, N4bp2, ENSMUSG00000106978, ENSMUSG00000106768, Nsun7, Apbb2, Uchl1, Uchl1os, Gm43281, Phox2b, Tmem33, Gm40314, Slc30a9, ENSMUSG00000097840, Bend4, ENSMUSG00000106832, Gm42466, Gnpda2, Nfxl1, Slain2, ENSMUSG00000052154, Slc10a4, 1700071G01Rik, Ociad1, Dcun1d4,
Spata18, Usp46, Rasl11b, Scfd2, Fip1l1, Chic2, Gm42802, Gm42803, Pdgfra, Tmem165, Clock, Gm7467, Cep135, Ppat, Paics, Hopx, ENSMUSG00000087541, Rest, Polr2b, Noa1, Uba6, Ythdc1, Rufy3, Grsf1, Mob1b,
Dck, Cox18, Gm9958, Ankrd17, Cxcl5, Cxcl3, Cxcl1, Cxcl2, Mthfd2l, Btc, Cdkl2, G3bp2, Uso1, Naaa, Sdad1, Nup54, Scarb2, Fam47e, Stbd1, Gm43172, Septin11, Gm43173, 2010109A12Rik, Ccni, Ccng2,
ENSMUSG00000053208, Cnot6l, Bmp2k, Gm9484, Paqr3, Gm8041, Gm43249, Gm17092, Hnrnpd, Hnrnpdl, Enoph1, Tmem150c, Lin54, ENSMUSG00000088742, Hpse, Abraxas1, Gm43514, Gpat3, ENSMUSG00000087611, Gm43272, Wdfy3, ENSMUSG00000106492, Arhgap24, Ptpn13, Klhl8,
Nudt9, Gm43545, Mir5619, ENSMUSG00000097877, Pkd2, Abcg3, Gbp11, Lrrc8b, ENSMUSG00000105826, Lrrc8d, Zfp326, Gm42916, ENSMUSG00000106301, ENSMUSG00000106554, Tgfbr3, Brdt, 1700028K03Rik, Glmn, Rpap2, Gfi1, Gm43592, Rpl5, Dipk1a, Mtf2, Ccdc18,
Tmed5, Pigg, Gm43081, ENSMUSG00000072769, Tmem271rt, Slc49a3, Pcgf3, Cplx1, Tmem175, Gak, Dgkq, Idua, Fgfrl1, Zfp1007, ENSMUSG00000072762, ENSMUSG00000049477, Zfp932, ENSMUSG00000097863, Gm35315, Plcxd1, Golga3, ENSMUSG00000086247, Ankle2, ENSMUSG00000104970, Pole,
Pxmp2, Fbrsl1, Gm42596, Galnt9, Ddx51, Noc4l, Ep400, Gm15559, Pus1, Ulk1, Ttc28, ENSMUSG00000099130, Pitpnb, ENSMUSG00000099219, Gm27680, C130026L21Rik, Gm42489, Gm16019, ENSMUSG00000105376, ENSMUSG00000104538, 1700028D13Rik, Gm26953, ENSMUSG00000098395, ENSMUSG00000098599, ENSMUSG00000099235,
Cryba4, Tpst2, Srrd, Hps4, 1700034G24Rik, Myo18b, Grk3, Crybb2, Gm43246, ENSMUSG00000104576, 2900026A02Rik, Gm42161, Gm43094, Lhfpl7, Sgsm1, Gm43353, Mir7229, ENSMUSG00000085713, Cmklr1, Ficd, Sart3, Iscu, Tmem119, Selplg, Coro1c,
Ssh1, Dao, Svop, Usp30, Alkbh2, Ung, Acacb, Foxn4, Kctd10, Ube3b, ENSMUSG00000086302, Fam222a, Git2, ENSMUSG00000107256, ENSMUSG00000086054, Hnf1aos2, Hnf1a, Sppl3, Rpl37rt, Acads, Mlec, Cabp1, Rnf10, Dynll1, ENSMUSG00000086368,
Srsf9, Triap1, Gatc, A930005G22Rik, Msi1, Gm43231, ENSMUSG00000107353, Pla2g1b, ENSMUSG00000081282, Pxn, ENSMUSG00000086849, Rplp0, Gcn1, Rab35, 1110006O24Rik, Mir7030, Bicdl1, Cit, Gm14508, Prkab1, Gm14507, 4933424N20Rik, Hspb8, Suds3, ENSMUSG00000086047,
Taok3, Pebp1, Vsig10, ENSMUSG00000072688, Wsb2, Rfc5, ENSMUSG00000086075, Ksr2, Fbxo21, ENSMUSG00000088085, Gm42545, Tesc, Spring1, Rnft2, ENSMUSG00000095477, Med13l, ENSMUSG00000085708, Tbx3os1, Tbx5, ENSMUSG00000107063, Rbm19, Gm10390, ENSMUSG00000080412, Gm42654, Lhx5,
Lhx5as1, Sds, Plbd2, Slc8b1, ENSMUSG00000106825, Drc10, Tpcn1, Ddx54, Rita1, Rasal1, Gm15749, Dtx1, Oas2, Oas3, Gm43069, Oas1c, Oas1b, Oas1a, Rph3a, Gm42930, Ptpn11, Rpl6, Gm26205, Hectd4, Naa25,
Tmem116, Erp29, Mapkapk5, Adam1a, Gm42878, Aldh2, Gm42879, Atxn2, Sh2b3, ENSMUSG00000104872, Pheta1, ENSMUSG00000104719, Cux2, Myl2, Ccdc63, Ppp1cc, Hvcn1, Tctn1, Pptc7, Vps29, Rad9b, Anapc7, Atp2a2, Ift81, P2rx7,
Gm10064, P2rx4, Camkk2, Gm43684, Kdm2b, A930024E05Rik, Gm44574, Orai1, ENSMUSG00000106555, Morn3, Tmem120b, Gm38102, AI480526, 4932422M17Rik, Setd1b, Hpd, Bcl7a, ENSMUSG00000087336, Mlxip, Gm15747, Lrrc43, Gm15751, Diablo, Gm49027, Vps33a,
Clip1, Gm43797, Hcar1, Mir7032, Vps37b, ENSMUSG00000106261, Arl6ip4, Pitpnm2, Cdk2ap1, Sbno1, ENSMUSG00000099144, Gm37415, Kmt5a, Rilpl1, Gm43034, Tmed2, Ddx55, Tctn2, Atp6v0a2, Ccdc92, Zfp664, Rflna, Gm32585, Gm42633, Scarb1,
Ubc, Gm10382, Dhx37, Gm43752, Bri3bp, Aacs, Tmem132b, Gm40331, Slc15a4, Gm43474, Glt1d1, Gm42499, ENSMUSG00000105271, Rimbp2, Stx2, Ran, ENSMUSG00000104681, Sfswap, ENSMUSG00000104873, Mmp17, Mrps17, Nipsnap2, Psph, Vkorc1l1, Gusb,
Kctd7, Rabgef1, Tmem248, Gm6598, Tyw1, Auts2, Gm43483, Castor2, Gm15627, Rcc1l, B230377A18Rik, Ncf1, Gtf2i, Gtf2ird1, Gm42882, Clip2, Gm42884, Eif4h, ENSMUSG00000072573, Limk1, Eln, ENSMUSG00000107318, Tmem270, ENSMUSG00000107322, Gm50473,
Mettl27, Cldn4, Wbscr25, Abhd11, Gm43372, Abhd11os, Stx1a, Vps37d, Tbl2, Bcl7b, Baz1b, Fzd9, ENSMUSG00000106913, Pom121, Hip1, Rhbdd2, Gm43091, Por, Mir7034, Tmem120a, Styxl1, Mdh2, ENSMUSG00000095502, Ywhag, Ssc4d,
Zp3, Dtx2, Upk3b, Upk3bl, Rasa4, ENSMUSG00000088188, Orai2, Prkrip1, Sh2b2, ENSMUSG00000086220, Cux1, Ift22, Fis1, Cldn15, Mir702, ENSMUSG00000087244, Vgf, Ap1s1, Trim56, ENSMUSG00000106466, Muc3a, Ache, Ufsp1, Mir8116, Srrt,
Trip6, Slc12a9, Ephb4, Zan, Epo, ENSMUSG00000106237, Gigyf1, Mir6418, Gnb2, ENSMUSG00000090873, Actl6b, Tfr2, Mospd3, Pcolce, Gm36266, Fbxo24, Lrch4, Sap25, Irs3, Nyap1, Spacdr, Ppp1r35, Mepce, Gm43494, Gm29127,
Zfp113, Cops6, Ap4m1, Mcm7, Cnpy4, Taf6, Mblac1, Lamtor4, Trappc14, 6330418K02Rik, Zfp157, Zfp68, Gm42815, A430033K04Rik, Pdgfa, 6330403L08Rik, Prkar1b, ENSMUSG00000086873, Sun1, Get4, Cox19, Cyp2w1, Mir339, Gpr146, C130050O18Rik,
Gper1, 4930500L23Rik, Micall2, Ints1, Mafk, Tmem184a, Gm42423, Gm43704, Gm16122, Gm43195, ENSMUSG00000087248, Mad1l1, Gm43338, Mrm2, Nudt1, Snx8, Eif3b, Chst12, ENSMUSG00000105633, ENSMUSG00000105845, Grifin, Lfng, Gm43703, Ttyh3, Iqce,
Brat1, Gna12, Card11, Radil, Mmd2, Wipi2, Slc29a4, Tnrc18, ENSMUSG00000097559, Actb, Fscn1, Rnf216, Spdye4b, Rbak, Zfp12, Zfp316, BC030343, Zfp853, Ints15, Gm42501, Zdhhc4, ENSMUSG00000089889, Grid2ip, ENSMUSG00000045345, Kdelr2,
Gm20635, Daglb, Gm42502, Rac1, Fam220a, Smim10l3, Cyth3, Usp42, ENSMUSG00000097287, Eif2ak1, Ccz1, ENSMUSG00000093856, Lmtk2, Bhlha15, Bri3, Tmem130, Trrap, Gm43561, Arpc1a, Arpc1b, Pdap1, Bud31, Ptcd1, Cpsf4, Atp5mf,
Zkscan14, Zkscan5, Zfp655, Cdk8, Wasf3, Usp12, ENSMUSG00000104845, Rpl21, Rasl11a, Lnx2, Polr1d, Plut, Gm27033, Urad, Pan3, Pomp, Mtus2, Slc7a1, Ubl3, ENSMUSG00000106899, Katnal1, ENSMUSG00000108207, Gm42791, 5930430L01Rik, Gm15406,
Gm15411, Hmgb1, Alox5ap, ENSMUSG00000107271, Gm20488, Medag, Gm43150, Hsph1, Fry, N4bp2l1, N4bp2l2, Pds5b, ENSMUSG00000097321, Rfc3, Calcr, Bet1, ENSMUSG00000098779, Col1a2, Casd1, Gm44432, Sgce, Peg10, Ppp1r9a, Pon1, Dync1i1,
Slc25a13, Sem1, Dlx6, Asns, C1galt1, Mios, Rpa3, Umad1, Gm45062, Glcci1, A430035B10Rik, Ica1, Coxfa4, Phf14, Thsd7a, Tmem106b, Tmem168, Samtor, Gpr85, Tes, Gm15473, Gm4876, Capza2, St7, Gm42852,
Wnt2, Asz1, Cttnbp2, Lsm8, ENSMUSG00000106874, Ing3, Fam3c, Wasl, Gm22267, Grm8, Zfp800, Arf5, Snd1, Gm37940, LOC118567373, Mir129-1, Lep, Prrt4, Impdh1, Gm26021, Hilpda, Garin1a, Garin1b, Ccdc136, ENSMUSG00000092956,
Flnc, Atp6v1f, Irf5, Smo, Ahcyl2, Smkr-ps, Nrf1, Mir96, Mir183, Ube2h, 1700095J07Rik, Zc3hc1, Klhdc10, 1700012C14Rik, Mest, ENSMUSG00000099073, Gm44296, Copg2, ENSMUSG00000085321, Lncpint, 2210408F21Rik, Mkln1, Mkln1os, Podxl, Gm13848,
Gm43154, Plxna4, Gm1401, Exoc4, Slc35b4, ENSMUSG00000087613, Akr1b1, Akr1b10, Cald1, Agbl3, Cyren, Wdr91, Slc23a4, Nup205, Stmp1, Fam180a, Creb3l2, Trim24, D630045J12Rik, Zc3hav1l, Zc3hav1, Fmc1, Luc7l2, Klrg2, Tbxas1,
Hipk2, Parp12, 4930599N23Rik, Kdm7a, Gm49041, Gm26008, Slc37a3, Mkrn1, Gm10244, 8030453O22Rik, Dennd2a, Adck2, Ndufb2, Gm16272, Braf, Mrps33, Tmem178b, Gm26833, Dennd11, Trbj1-1, Trbj1-2, Trbd1, Kel, Clcn1, Fam131b,
Zyx, Gm44284, 2010310C07Rik, Epha1, Tcaf1, Tpk1, Gm18484, Cul1, ENSMUSG00000052241, Ezh2, Gm25283, Rny1, Pdia4, Zfp786, Zfp398, Zfp282, Zfp783, Zfp956, Zfp777, ENSMUSG00000092928, Zfp746, Gm16630, ENSMUSG00000093085, Zfp467, Zfp862-ps,
Atp6v0e2, 1700026J14Rik, Lrrc61, Repin1, Gm44965, Zfp775, AI854703, Gimap9, Gimap3, Tmem176a, Tmem176b, Gm7932, Aoc1, Gm24348, Aoc1l3, Gpnmb, Malsu1, Igf2bp3, Tra2a, Ccdc126, Pals2, Gsdme, Gm26289, Cycs, 5430402O13Rik,
Hnrnpa2b1, Cbx3, ENSMUSG00000099068, Gm15050, Hoxa6, Mir196b, ENSMUSG00000099248, ENSMUSG00000099270, Hibadh, Gm24355, Tax1bp1, Gm43966, Chn2, 9130019P16Rik, Wipf3, Scrn1, Fkbp14, Plekha8, Mturn, Gm28402, Znrf2, Ggct, Gars1, Crhr2, Inmt,
Mindy4, Aqp1, Ghrhr, 6430584L05Rik, Adcyap1r1, Pde1c, Avl9, Fkbp9, Nt5c3, Vmn1r4, Ppm1k, Herc6, Lancl2, Abcg2, Herc3, Nap1l5, Gprin3, ENSMUSG00000082115, Gm6786, Mad2l1, ENSMUSG00000107869, Gadd45a, E230016M11Rik, Serbp1, Il12rb2,
Rpia, Gm43906, Thnsl2, Gm44427, Krcc1, Mir8112, Gm1070, Cd8b1, Smyd1, Gm44175, Cd8a, Rmnd5a, Rnf103, Chmp3, ENSMUSG00000107406, Gm44769, Gm17825, ENSMUSG00000108344, St3gal5, Atoh8, Sftpb, Usp39, Tmem150a, Vamp5, Vamp8,
Ggcx, Mat2a, Particl, Sh2d6, Tgoln1, Gm37736, Kcmf1, Tmsb10, Suclg1, Ctnna2, 1700009C05Rik, Gcfc2, Mrpl19, Pole4, Hk2, Gm32591, Gm45145, M1ap, Loxl3, Dok1, Mir7040, Htra2, Aup1, Pcgf1, Lbx2,
ENSMUSG00000079511, Ccdc142, Mrpl53, ENSMUSG00000087578, Mogs, Wbp1, Gm44287, Ino80b, Dctn1, Slc4a5, Mob1a, Bola3, Tet3, B230319C09Rik, Dguok, Actg2, Stambp, Clec4f, Vax2os, ENSMUSG00000098591, Tex261, Nagk, Gm23014, Zfp638, Dysf,
Gm33024, Gm44127, ENSMUSG00000107926, Cyp26b1, Exoc6b, Gm43957, Spr, Sfxn5, Rab11fip5, Smyd5, Fbxo41, Alms1, Dusp11, 4930553P18Rik, Figla, Add2, Gm44089, Gm43917, Gm18862, Timcc, Pcyox1, Tia1, C87436, A430078I02Rik, ENSMUSG00000101655,
Gm28720, Gm43936, Pcbp1, 1600020E01Rik, Asprv1, Mxd1, Gmcl1, Gm44036, Anxa4, Aak1, 2610306M01Rik, Gfpt1, Gm44418, Gm44414, Antxr1, Gkn3, Prokr1, Aplf, E230015B07Rik, Gp9, Rab43, Isy1, Cnbp, ENSMUSG00000107798, Copg1,
Hmces, H1f10, Gm5577, ENSMUSG00000106591, ENSMUSG00000108227, Rab7, Rpn1, Gata2, Dnajb8, ENSMUSG00000047046, Sec61a1, Gm44430, Gm43999, Gm43937, Abtb1, Gm15612, Podxl2, Tpra1, Gm1965, Gm44204, 4930512J16Rik, Gm44207, Plxna1, Chchd6, Txnrd3,
Zxdc, Klf15, Aldh1l1, Slc41a3, Iqsec1, Nup210, Hdac11, Gm14573, Gm44002, ENSMUSG00000107397, Tmem43, Chchd4, Xpc, Lsm3, Gm45218, Gm45217, Slc6a6, ENSMUSG00000108574, Grip2, Ccdc174, Gm44712, Fgd5, Gm44095, ENSMUSG00000087317, Nr2c2,
Mrps25, Prickle2, ENSMUSG00000045095, Slc25a26, Lrig1, Kbtbd8, ENSMUSG00000085413, Eogt, Gm44065, Tmf1, Uba3, Arl6ip5, Frmd4b, ENSMUSG00000094510, Mitf, Foxp1, Gm20696, Eif4e3, ENSMUSG00000107558, Rybp, Gm23234, Gm44107, Ppp4r2, Gm44169, ENSMUSG00000108172,
Crbn, Sumf1, Itpr1, Bhlhe40, 0610040F04Rik, Edem1, Lmcd1, Cav3, Rad18, Srgap3, Gm44081, Thumpd3, Gm43868, Setd5, Gt(ROSA)26Sor, Lhfpl4, Mtmr14, Gm16161, Brpf1, Gm43935, Ogg1, Gm15492, Camk1, Tada3, Arpc4,
Ttll3, Il17re, Il17rc, Creld1, Prrt3, Emc3, Fancd2, Brk1, Vhl, Irak2, Gm43964, Gm43963, Gm43912, Tatdn2, Atp2b2, Gm15082, Gm43911, Slc6a11, Slc6a1, Hrh1, Atg7, Gm44332, Gm53039, Vgll4, Syn2,
ENSMUSG00000097486, Timp4, Pparg, Mkrn2, Raf1, ENSMUSG00000107994, Tmem40, Cand2, Mir7660, Rpl32, Snora7a, Efcab12, Mbd4, Ift122, Rho, Tmcc1, Washc2, 9530062K07Rik, Marchf8, Gm44957, Tmem72, Gm22882, Zfp637, Zfp239, Hnrnpf,
ENSMUSG00000042087, Gm43863, Rasgef1a, Csgalnact2, ENSMUSG00000107791, Zfp248, Zfp9, Ankrd26, Cacna1c, ENSMUSG00000089115, Dcp1b, Cacna2d4, Lrtm2, Adipor2, Wnt5b, Erc1, Rad52, ENSMUSG00000097831, Wnk1, Kdm5a, Il17ra, Tmem121b, Hdhd5, Gm44124, Atp6v1e1,
Bid, Pex26, Tuba8, Gm15856, Slc6a13, ENSMUSG00000078042, Slc6a12, ENSMUSG00000093023, Gm44227, M6pr, Gm16556, Gdf3, Gm5112, Foxj2, Gm26826, Necap1, Pex5, Clstn3, C1rl, C1ra, C1s1, Lpcat3, Phb2, Emg1, Mir200c,
Gm15884, Gm20531, Ptpn6, Grcc10, Rnu7, Atn1, Gm45234, Eno2, Spsb2, Tpi1, Gnb3, P3h3, Gpr162, Lag3, ENSMUSG00000055818, Ptms, Pianp, Zfp384, Lpar5, Chd4, Mir7045, Iffo1, Gapdh, Mir3098, Tapbpl,
Gm24175, Gm44259, Ltbr, Scnn1a, Tnfrsf1a, Plekhg6, ENSMUSG00000101191, Ano2, Ntf3, Gm10415, Kcna5, Fgf6, 9330179D12Rik, Ccnd2, Parp11, Gm42811, ENSMUSG00000088177, ENSMUSG00000085813, Tspan9, Gm18609, Tead4, Tulp3, Gm26770, Foxm1, Rhno1,
Tex52, Gm44596, Nrip2, Gm15862, Fkbp4, Gm10069, ENSMUSG00000030363, ENSMUSG00000107946, Clec1a, Gabarapl1, ENSMUSG00000097675, Magohb, Gm44958, Ybx3, Gm34149, Gm44252, Etv6, Lrp6, Borcs5, Dusp16, Crebl2, Gpr19, 2810454H06Rik, Cdkn1b, Gprc5a,
Gprc5d, Hebp1, Fam234b, Emp1, ENSMUSG00000088409, Wbp11, BC049715, Pde6h, Strap, Lmo3, Plekha5, Aebp2, Recql, Golt1b, Cmas, C2cd5, Etnk1, Sox5, ENSMUSG00000087277, Gm44428, Gm23498, Lmntd1, Rassf8, ENSMUSG00000085658, Bhlhe41,
Sspn, Itpr2, Fgfr1op2, Ints13, Tm7sf3, Med21, Bmal2, Smco2, Klhl42, Ccdc91, ENSMUSG00000072660, 1700049E15Rik, Far2, ENSMUSG00000086777, Tmtc1, Ipo8, 2610017A05Rik, Caprin2, Dennd5b, Resf1, Gm5340, Myadm, Prkcg, Cacng7, Cacng8,
Gm9567, ENSMUSG00000107985, Ndufa3, Cnot3, Mir3572, Leng1, Gm15929, Tmc4, Tsen34, Mboat7, Ttyh1, 9430041J12Rik, Leng8, D030047H15Rik, Leng9, Cdc42ep5, Lilra5, Eps8l1, Gm15494, Ppp1r12c, Tnnt1, Ptprh, Ppp6r1, Gm44878, Hspbp1,
Brsk1, Tmem150b, Kmt5c, Garin5b, Il11, Rpl28, Ube2s, Shisa7, Gm36210, Gm5320, Zfp628, Nat14, Ssc5d, Sbk3, Zfp579, Zfp524, Fiz1, Gm44973, Zfp865, Zfp580, Ccdc106, Gm15510, U2af2, Gm20399, Nlrp4c,
Zfp787, Gm45841, Gm36371, Zfp444, Zfp667, Zfp583, Zfp28, Or2bd2, Peg3, Usp29, ENSMUSG00000098657, ENSMUSG00000098900, ENSMUSG00000110105, Gm3836, Zfp551, Gm6946, Zscan18, Zfp329, Zfp324, Zfp446, Trim28, Chmp2a, Ube2m, Lig1, Zswim9,
Obox4-ps1, Crx, Crxos, Selenow, Ehd2, ENSMUSG00000109984, Bicra, Napa, Slc8a2, Meis3, Dhx34, C5ar1, Inafm1, Ccdc9, Bbc3, Zc3h4, Gm45510, Tmem160, Npas1, Arhgap35, Gm29443, Gm29442, Ceacam-ps1, Ceacam15, Ap2s1,
Strn4, Fkrp, Prkd2, Dact3, 9330104G04Rik, Gng8, ENSMUSG00000108671, Ptgir, Calm3, Pnma8b, Pnma8a, Pnma8c, Ccdc8, Ppp5c, Hif3a, ENSMUSG00000108807, Nova2, Nanos2, Mypop, Irf2bp1, Sympk, Foxa3, Rsph6a, Dmpk, Six5,
Fbxo46, Gipr, Eml2, Vasp, Rtn2, Fosb, ENSMUSG00000108854, Ercc1, Polr1g, Gm26852, Klc3, Exoc3l2, Trappc6a, Bloc1s3, Nkpd1, Gemin7, Zfp296, Clasrp, Clptm1, Apoc2, Apoc4, Apoc2l, Apoc1, Tomm40, Lncob1,
Nectin2, Bcam, Gm26600, Cblc, Gm16175, Gm16174, Bcl3, Gm44659, Ceacam19, Zfp180, Zfp112, Zfp235, Zfp114, Zfp61, Lypd5, Kcnn4, Irgc, ENSMUSG00000108360, Plaur, Cadm4, Zfp428, Irgq, Pinlyp, Xrcc1, Ethe1,
Zfp575, Phldb3, Lypd3, Tex101, Lypd11, Gm5893, Dmrtc2, Lypd4, Rps19, Arhgef1, Erfl, Gm44970, Atp1a3, Grik5, Zfp574, Pou2f2, D930028M14Rik, Mir7048, Dedd2, ENSMUSG00000108523, Zfp526, 9130221H12Rik, Gsk3a, Erf, Cic,
Pafah1b3, Cnfn, 4732471J01Rik, Lipe, ENSMUSG00000108518, ENSMUSG00000108503, Ceacam1, ENSMUSG00000108553, Erich4, B3gnt8, Bckdha, Exosc5, Tmem91, B9d2, Tgfb1, Hnrnpul1, Axl, Cyp2s1, Gm46015, Cyp2t4, Egln2, Rab4b, Mia, Gm21983, Snrpa,
Actmap, Itpkc, Coq8b, Numbl, Ltbp4, Shkbp1, Gm20479, Sptbn4, Gm44924, Blvrb, Sertad3, Sertad1, Hipk4, Pld3, 2310022A10Rik, Akt2, Ttc9b, Map3k10, Zfp60, ENSMUSG00000109143, Zfp607a, Zfp780b, Zfp850, Fbl, ENSMUSG00000109015,
Dyrk1b, Eid2, Eid2b, Selenov, Dll3, Timm50, Supt5, Rps16, ENSMUSG00000077711, Plekhg2, Zfp36, Gm44710, Paf1, Med29, Samd4b, Gmfg, Lrfn1, Gm6518, 1700028B04Rik, Nccrp1, Pak4, Fbxo27, Fbxo17, Ccer2, Sirt2,
Nfkbib, Rinl, Hnrnpl, Gm44702, Ech1, Capn12, ENSMUSG00000109307, Actn4, Map4k1, Ryr1, Fam98c, ENSMUSG00000099098, Spred3, Catsperg1, Kcnk6, Yif1b, 2200002D01Rik, Spint2, Dpf1, Gm44632, Sipa1l3, ENSMUSG00000100111, Zfp30, Zfp790, Zfp74

Transcription factor: Plagl1 (pleiomorphic adenoma gene-like 1)
